Organism: Caenorhabditis elegans
Source: Alliance of Genome Resources curated wild-type expression

Genes expressed here (5):
- ten-1 (EGF-like domain-containing protein;Teneurin-1;Tox-GHH domain-containing protein): (Nematoda Life Stage, in situ reporter) PMID:15936327
- cnd-1 (Neurogenic differentiation factor 1): (Nematoda Life Stage, in situ reporter) PMID:10976055
- egl-18 (Putative transcription factor egl-18): (Nematoda Life Stage, in situ reporter) PMID:11532911
- elt-6 (Transcription factor elt-6): (Nematoda Life Stage, in situ reporter) PMID:11532911
- hlh-2 (Helix-loop-helix protein hlh-2): (Nematoda Life Stage, immunohistochemistry) PMID:9187144

Structure: ABprppaap
embryonic cell
Identifier: WBbt:0006408
Parent terms: is a embryonic cell
